PD180806
Homo sapiens, Probes & Drugs

Targets (7):
- HTR1A (5-hydroxytryptamine receptor 1A): biochemical pActivity 5.75
- ADRA1A (adrenoceptor alpha 1A): biochemical pActivity 5.28
- DRD4 (dopamine receptor D4): cellular pActivity 7.09
- DRD3 (dopamine receptor D3): cellular pActivity 7.96
- ADRA1B (adrenoceptor alpha 1B): biochemical pActivity 5.28
- ADRA1D (adrenoceptor alpha 1D): biochemical pActivity 5.28
- DRD2 (dopamine receptor D2): biochemical pActivity 7.72; cellular pActivity 7.12
